Organism: Homo sapiens
Source: Harmonizome dataset GeneSigDB Published Gene Signatures
Set type: PubMedID
Association: gene-PubMedID associations by PubMedID of publication reporting gene signature
Measurement: association by data aggregation

Genes (25):
- FOSB (FosB proto-oncogene, AP-1 transcription factor subunit)
- H19 (H19 imprinted maternally expressed transcript)
- IL6 (interleukin 6)
- PTGS2 (prostaglandin-endoperoxide synthase 2)
- JUN (Jun proto-oncogene, AP-1 transcription factor subunit)
- IGFBP7 (insulin like growth factor binding protein 7)
- FOS (Fos proto-oncogene, AP-1 transcription factor subunit)
- TNFRSF10A (TNF receptor superfamily member 10a)
- MKI67 (marker of proliferation Ki-67)
- MYCN (MYCN proto-oncogene, bHLH transcription factor)
- DUSP1 (dual specificity phosphatase 1)
- RASGRF1 (Ras protein specific guanine nucleotide releasing factor 1)
- TBXA2R (thromboxane A2 receptor)
- EREG (epiregulin)
- NOS3 (nitric oxide synthase 3)
- CCL3 (C-C motif chemokine ligand 3)
- THBD (thrombomodulin)
- JUNB (JunB proto-oncogene, AP-1 transcription factor subunit)
- MAP3K8 (mitogen-activated protein kinase kinase kinase 8)
- ESR1 (estrogen receptor 1)
- EGR1 (early growth response 1)
- ANGPT2 (angiopoietin 2)
- ROBO2 (roundabout guidance receptor 2)
- HBEGF (heparin binding EGF like growth factor)
- CCL5 (C-C motif chemokine ligand 5)

Set: 15501955-Table1
Study: PMID:15501955
Link: http://genesigdb.org/genesigdb/signaturedetail.jsp?signatureId=15501955-Table1
